Organism: Homo sapiens
Source: Harmonizome dataset CCLE Cell Line Gene Expression Profiles
Set type: cell line
Association: gene-cell line associations by differential expression of gene across cell lines
Measurement: gene expression by microarray

High expression (1051):
TSPYL6, ENPP6, HMGB4, NOXRED1, GTSE1-DT, TTTY12, SACS-AS1, LINC02860, TPO, FMR1NB, EDNRB, SPDYE1, COL18A1-AS1, OR11A1, FAM181A-AS1, SPATA31F1, KISS1R, ZDHHC11, LINC00593, SRPRA, CELA3B, LINC02912, LOC100147773, UFC1, BTN3A1,
STOX2, GPANK1, HMGN4, H2AC15, ADAD2, DAP3, CHST12, UHMK1, SLC38A10, HCG4B, GPRC5D, TMCO1, STT3A, ALG3, FLAD1, ATP8B2, CETN1, OPN5, C3orf36, YY1AP1, GLCCI1, ABHD14A, SLC25A42, KRTCAP2, GPATCH4,
IL6R, ISG20L2, WDR87, LOC100130856, GTPBP3, LIME1, ASXL3, TSHB, SRY, IL12RB1, GAGE1, GON4L, FKBP11, LTK, DERL3, PRDM11, LALBA, RNF126, OR8G2P, SF3B2, GSX1, METTL25B, COPA, TMC8, NUF2,
OR2H1, CRP, DDN, ZNF675, SMCP, MYDGF, IL32, PLEKHH3, GRK1, NACA2, CNOT9, NOS1AP, FKBP2, RIOX2, FDXACB1, NDUFS2, LAMA2, LOC100507156, DPY19L2P3, SSR2, ALG2, LOC338963, GRM3, GPR31, IGLL3P,
ECE2, SMCHD1, PDZD9, ALKBH7, LOC100507384, BTN3A3, KLF2, SPACA3, LILRB4, LY9, VWA3B, LOC100130331, ARNT, HYAL6P, IL36A, WFDC9, LOC285627, ARHGEF2, CD209, OR52D1, ELOA2, GUSB, LINC00051, FAM174C, GRIN3B,
SLAMF7, PPOX, C16orf82, MRPL48, HDDC3, LOC100286922, CD247, SPACA1, SHISAL2A, KCNJ9, RNF148, LOC100505870, PABIR1, BTN3A2, SSR1, ZNF700, C11orf71, UAP1, LOC100130815, H3-4, BTN2A2, GUSBP11, LUZP4, HCRT, ARHGEF15,
DTWD1, KRTAP2-1, SNX18, DCAF4L2, IGLV1-40, SLC16A14, ZNF843, PCDHA5, LOC100505835, CLDN14, LOC727924, UBE2D4, ACSBG2, SLC22A9, SOHLH1, B4GALT3, REX1BD, LOC253044, KRTAP4-2, PLAAT2, MPV17L2, OPN4, BRS3, PRM1, PIGM,
CST11, JARID2-AS1, DCAF8, R3HDML, PSMG4, C11orf16, UCK2, RAB36, ZNF300P1, VAV1, PMVK, ZSCAN10, SCAMP3, JTB, PAQR6, SPATA31G1, AVEN, MOS, SEMA4A, IGHV1-46, UBE2Q2, CHAC2, POLR3C, LZTFL1, MSANTD1,
MZB1, C21orf91-OT1, OR4N4, SSX1, WNT10B, PPIB, C21orf91, ANO5, CNGB3, GABRR2, PDHA2, LOC100507670, TRAV10, MROH2B, NRAP, HYLS1, ST7-OT4, SIGLEC8, SHANK2-AS3, POLR3GL, TAAR3P, DOCK8-AS1, AGK, ATP13A1, SERP1,
SLC25A45, PROK1, KRTAP13-1, FMO6P, IGLV5-45, LINC00486, PLPP5, YIPF2, CCDC78, MRPL24, AVPR1A, NXPE4, ZC2HC1B, SPZ1, OR1F2P, DNAAF1, LAMP5, FLJ35816, DPH6, TMOD4, SLC50A1, LOC100506675, SPAG4, TOMM70, UTP3,
USP21, DSCR8, TRIM27, IL12A, ERP44, OMD, DPM3, HSD17B8, CRISP1, LOC100507389, CFAP107, JCHAIN, CHRNB3, CHAD, ZNHIT2, SPPL2C, OR5P2, CCDC39, DSCR4, IRF4, CYBA, FAM227B, NDUFAF1, ANKRD30A, TRPM6,
MAU2, PP12613, NPRL2, TTLL9, TMEM161A, ADAM30, KRTAP5-9, NODAL, ATF6, METTL18, ADORA2A-AS1, C1orf226, AMIGO3, LINC01565, SPCS1, SH3GL1P2, FNDC3A, CYP17A1, ANP32E, PKDREJ, CDC42SE1, TAS2R7, OPTC, SETDB1, CYBC1,
ITPRID1, FAM47C, TRAV23DV6, SLC13A2, LDLRAP1, UBE2Q1, HOMER3, RFX5, REC114, MIA3, HINFP, TIGD7, DMP1, GARIN5B, ADAM3A, ACAT1, LELP1, PRMT2IP, SLC5A2, GNLY, DNAJB9, SNORA64, ZNF582, DISP3, CCDC163,
NXPE1, ZNF770, SPATA25, KRTAP9-3, SPMIP3, MARCHF10, SWSAP1, SIL1, ASB15, LOC286178, ZBTB7C-AS2, CCDC32, ACTL9, ARSF, MS4A5, MTDH, ZNF557, WFDC8, LOC100270804, CD48, MAGEB3, TACR3, ABCG8, TRBV7-3, TAP2,
NUDT22, AKAP8, CCDC38, EEF2, YIF1A, SSX5, ACTL10, VAMP4, HSPA13, MANEA, C1orf56, SMIM7, HAO2, ZNF681, SEC61B, DPAGT1, IFNA5, SEPTIN4, LINC00347, SPCS3, ALG9, WDR72, ARHGAP30, PET100, NOVA2,
TAS2R8, FER1L5, CTNS, C5orf58, LCNL1, PDIA2, TRAV34, PEX11B, IGLV3-10, USP49, MYBPC2, SIGLEC9, GLT8D1, SECISBP2, GLDC, NUDT17, TNN, TRAV8-1, TENT5C, CCDC85B, SNORA68, TECRL, LINC02145, MRPL9, CRNN,
MYRF-AS1, LTB4R2, CCR10, LTAP1, DUSP12, HAX1, TUBGCP5, CAHM, BCL6B, MICOS13, SNHG7, FAM215A, LOC100272217, PER3P1, CYP11B1, LMOD3, DENND2C, PROP1, KRT19P2, CDR2, LINC00528, CC2D2B, MGAT2, HSP90B1, TRAV12-2,
PEX12, OR51I2, ATP5MG, DNAJC3, XIRP1, ZNF441, IL27, CIBAR1-DT, MEF2D, LOC100506319, CYP27B1, SNAPC5, USE1, RPUSD2, PI4KB, CCDC116, IFNAR2, VPS72, SSTR3, HAGH, MRPL54, PP2D1, SETX, LINC00208, CLDN17,
TAS2R13, GABPB1-IT1, EDDM3A, PRORSD1P, S1PR4, CARNMT1, DXO, FAM185A, AQP7, BMP6, LINC00324, PCARE, LINC01023, KLHL20, H2AC8, INTS4P1, ADAMTS20, HPDL, CECR3, LINC01148, C19orf73, ENSA, SLC35B1, LOC729173, SPMAP2,
LOC100271832, GLB1L3, GCGR, CLK2, C9orf163, G6PC2, ZC3H13, PRCC, FCRL4, BPI, TMEM106A, TMEM143, PSMD4, PAAF1, NCAPD3, NEK1, TEKTL1, CLEC2B, EMC4, WNT8B, OR10H2, BORCS6, ANKRD53, CRYGB, MRPS21,
LILRA5, CBX3P2, PEX16, LOC100505918, UBE2G1, CST9L, TADA1, HPR, PDLIM3, SSTR4, PUS7L, EPX, TNFRSF18, DNAJB11, SLC27A5, CLEC2L, KAT2A, CUTA, PAK1, CRHR2, PRR29, ZNF266, DNAJC4, TRAPPC4, CTSS,
ABT1, LILRB3, GOLGA6L2, LOC100506446, CERS2, NRROS, TRIM61, COX7B2, SDF2L1, STKLD1, PRUNE1, KCTD19, RNF170, NCSTN, C10orf62, GIPR, VSX1, PASD1, OR8G1, KLRF1, NBPF3, H2AC17, ZNF213, ARSG, TSSK4,
RPRD2, EIF1AD, TMC1, YJU2B, HYOU1, TMEM277P, OBP2B, ZNF69, ZNF101, TTC41P, ANKRD12, RING1, LOC643355, LOC100505711, KLK4, CIRBP-AS1, ESPNL, MYOM2, LOC100507351, UBAP2L, SEC24A, HIGD1B, FKBP6, KRTAP3-2, TMEM258,
WFDC6, LOC284798, TNFRSF17, STPG3, DCPS, PIGW, HCG18, TUBG2, ALDH9A1, ERVW-1, FICD, ETV3, ADGRD1, SSX3, GORAB, RPN2, TMEM218, NLRP8, FLJ32790, XRRA1, ABCC12, KIF25, NCLN, UNC13B, MINDY1,
SSR4, TUT7, OR3A2, TRAV8-6, C2CD2L, KIR2DL4, LOC100129620, UFSP2, HAGHL, SRSF8, SP7, KCNJ5, CNBD1, SLC19A1, PSMB4, FOXRED1, AACSP1, LINC02909, GABRA1, GSTM5, EZH1, TBL2, NOL8, TEX19, LOC727944,
COQ8A, CHST15, MYC, SPATA31H1, LRRC14, SNX31, UQCR11, CLPP, TOMM40L, ILF2, UTS2B, ADAMTSL2, PAGR1, HTR4, POM121L12, METTL23, CLDN9, MON1A, CABP2, PRSS50, LYRM4, DNAJC1, TPH2, LARP1B, SUB1,
SPTBN4, SIGLEC1, MRAP, ABHD3, KRI1, ZBP1, RNASEH2C, FOXR1, FSCN3, PMF1, OSBPL7, PAGE1, APOBEC2, LYSMD1, UBA5, ART5, CXXC1, UBE2J1, PPP3CC, ASB16, PKMYT1, FAM216B, HES5, RPL10L, ARMC6,
ZNF560, RTP1, SLC33A1, REM2, LINC00320, DDIAS, FCHSD2, ARHGAP45, LINC00862, FAM194C, AARSD1, MMACHC, C16orf54, SLC22A1, CTCFL, ZNF394, IGSF6, SELPLG, MICB, LRWD1, ERVV-1, TRIM50, INTS4, ANKRD49, MDS2,
KRTAP1-3, KCTD20, OR3A1, KLHL13, CSN1S1, SLC37A4, KEAP1, LINC00161, INTS5, REXO1, SMIM21, LORICRIN, CYP3A4, LOC100506558, RSBN1L, SGF29, ENAM, ZNF205, NAA11, TBX20, CLCNKB, ZNF652, ADAR, SPAG5-AS1, CFAP97,
HARBI1, GNG7, ADGB, TARS2, SLC25A20, BCHE, BEST2, LRTM3, INTS3, LOC100506405, IGLL1, MAS1, DNAJC3-DT, CWF19L2, ALG8, TTC17, ALG5, MACROD2, ATOSA, CCT3, PPP1R2, IBSP, UNC13C, TEKT5, TIMM8B,
CREB3L3, LOC100506585, MRPL34, PRPF3, PLEKHG7, ATP11B, TAS2R39, CDK2AP2, TMED4, CLEC1B, LTN1, RPL36, SERPINC1, TRAV13-1, AFAP1-AS1, HGFAC, UNKL, KBTBD4, CLIC1, GARIN3, LILRB5, SELENOS, TUT1, RIPPLY1, PATL2,
CRYGA, TMX4, D21S2088E, CFAP68, GMPPA, SLC25A47, LOC100505932, MAPT-AS1, OR8B2, LOC100130872, SYVN1, RCCD1, FAM110D, ACSS1, MRPS18B, LOC100507562, MCEE, RAX2, SLC28A2, TDRKH, H2AC4, GANC, UBA52, SEPTIN7P2, C10orf95,
ZNF92, FANCF, FGR, SRPRB, ACER1, KY, GAS2L2, ZBTB7B, AMPD1, ZDHHC14, DNAJC30, OR7C1, EMC7, PLD6, LOC646762, ZBTB22, ZNF90, GLP2R, LOC400654, NFX1, ANKDD1A, TGDS, CDH15, RBL2, ENTR1,
MOGAT1, SLC6A13, MYF6, ESR1, KXD1, ZNF44, TMEM232, PDE4A, RABGGTA, GPR61, ANKRD16, MRGPRX1, EIF3J, OTX2-AS1, ZNF490, MED26, FAM218A, LOC51145, CST7, NSUN5P1, ATP8B5P, BTNL2, MIR4453HG, ITGA8, FDPS,
RNF115, LOC285768, TGM6, HTR3C, RAD9A, TPP2, MOV10L1, IL12RB2, TPTE, ZBTB24, LOC100506406, LOC728743, CDYL, FLJ32955, TXNDC11, KCNA7, LOC100507560, LOC100507140, LOC339975, OTC, GRIK1, CLCA1, GALNTL5, TOMM7, DPPA5,
KIRREL3-AS3, PM20D2, GCM2, SND1-IT1, BRDT, NOL7, SNAPIN, CTNNA3, CLN3, MYH15, LOC286149, SCPEP1, SNAI3, PRDM9, ZNF814, TNNC2, SNORD104, LOC100129104, SSNA1, LAMTOR2, WDR83OS, CIROZ, CCR9, MTMR11, ZNF583,
LOC200772, ZNF132, SCAMP2, RBM24, USP42, OR2B2, SRGAP3-AS2, CASP10, USF1, ASIC3, ADAM18, ASIP, IGLV3-19, CLEC10A, PHF7, PEX19, AGXT2, FCN1, TMEM239, WFDC12, CALCR, AQP8, CCDC63, DRC2, B3GNT6,
VARS1, PRR15, EPOR, NTHL1, CYMP, C16orf78, LEFTY2, AIRE, SCGB1C1, BCL2L11, PFDN2, SPTY2D1, FAM8A1, KRT72, OR2M4, IRS4, SEBOX, SUMF2, OSTC, PPP1R11, PYGO2, DEF6, FMNL1, DAZAP1, DNAJB8-AS1,
PDIA4, ATP5MC1, DCDC2B, RXFP3, SLC27A3, USP16, JSRP1, ZXDA, CNBD2, CST9, TRAM1, FAM9C, ZNRD2, UBE2E1, SOFU1, SAP30, NAXE, TMEM186, TAS1R2, DUSP22, EIF2AK3, MMP20, KCNJ11, HEATR9, TMEM235,
PRR34, PGLYRP2, KCNAB1, DNASE1L2, CUX2, RCVRN, FAM89B, LMX1A, SMCO1, GPR83, TMEM196, TAAR1, ERLEC1, POLR2J4, SUN1, CASR, DRC3, PGGHG, KCNK7, TAF4B, IL38, RIPOR2, GPR160, CHRD, AIMP2,
GABRG1, RAPGEF2, CER1, CD6, IGLV4-3, PET117, RAD51, KIR2DL1, CHRNE, TGM7, PYCR1, CHRM1, FAN1, PRDM1, SEC14L3, LIM2, CCT6B, NUP42, ELMO1, IL1RAPL2, LOC100128164, MPPED2, SIRT5, KIAA1328, MAP10,
NXT2, TRIM65, DPY19L1P1, TRPT1, NCR1, CES5A, QTRT1, CLPS, FRMPD3, OR10A3, CFAP221, UBE4A, PDPK1, MYH7B, LOC100506858, SLC17A1, NELFE, TRPC4, IFI27L1, DDX39A, DESI1, NHEG1, RPL4, ORAI2, CABP4,
H1-7

Low expression (270):
ZMPSTE24, CLSTN1, SPIN1, PTPN12, FLNB, SLC9D1, ZNF627, MFHAS1, LCLAT1, FIG4, CAPRIN2, MMD, WDR5B, IFT88, WDR54, EML4, RALB, CCNG2, OTUD1, ZNF395, GALNT7, TTC8, MAGEF1, SANBR, ACER3,
LIPA, KLHL42, UBTD2, PDCD5, RAB8B, ELOVL5, SERTAD3, DEK, WSB2, TUBA1A, CTNNB1, IFT81, ATG10, PTGR2, CHD3, ZNF514, RLIM, MCU, TMEM185B, STK25, AP3M2, PIAS2, DYNC2LI1, RDH11, DPYSL2,
TDRD7, BCL7C, PDE8A, CSRNP2, PPDPF, USP46, SDCBP, CDCA7, TUBB3, AADAT, RUFY2, LPGAT1, CTDSP2, LIMA1, LONRF1, CDK2AP1, STXBP1, LRRC42, C8orf82, ASB13, CCDC92, TANC1, TUBAL3, TMEM14A, ABHD10,
SDHAF4, INPP5A, FOXJ2, ZMYM1, FUNDC1, SGPL1, ZCCHC2, USP54, DENND5A, ZFP90, EIF2AK2, PCYOX1L, SGPP1, COPS9, ACO1, ADH5, NDUFA10, RYK, TTTY10, RAB7A, ELOVL6, NENF, TRIO, NAXD, DYNC2I2,
ANKRD9, CD99, STK39, POR, ABHD6, OAT, SOAT1, PKM, ZMYM4, KDM6A, ZNF629, FAF1, B3GLCT, LRP11, RIGI, PLXNB2, LRFN3, ARHGAP35, SET, MTA3, ZYG11B, DLGAP4, HACE1, ABI2, PLSCR1,
IFT56, OSBPL10, B3GNT1, BMPR2, CRYZ, LRBA, SAT1, TAB2, WASF2, RAB3GAP1, RGS2, USP10, MYH10, SWAP70, QTMAN, AMMECR1L, RAB23, TGIF1, NUMB, FSD1L, MRFAP1, SOCS6, VGLL4, ATP1B1, MYBPC3,
MIB2, GNA11, KLHL36, CD99P1, CTRB2, PKN3, MAP3K20, KIAA0753, PPP1R3B, C1orf198, MSRB2, CAPZB, HIF1A, CHCHD6, FAM135A, NAT14, DLX2, GYS2, FBXO36, DOCK7, PPP2CA, CAP1, CD81, PDK3, PJA1,
PHC2, LIMS1, CAMSAP2, CTBP2, ZNF579, MAP4K4, PHLPP1, DNAJB6, RNF130, HOMER1, TULP3, AP2S1, BTBD8, CAPS2, BRCC3, RNF145, RBCK1, SOX4, PXDC1, FAAP20, OSCP1, HSDL2, ZNF362, PRKAG2, NFAT5,
ESD, VANGL1, LOC93622, ZBED11, NMT2, UBE2R2, GSS, IMPACT, CORO1B, PUDP, ATP13A2, USP12, TUBB2A, SPTAN1, CHPT1, STAU1, ATP6V0A4, NF1, PHF13, SERTAD2, ACTG1, CYP4X1, KRABD4, TACC2, MGAT4B,
DCUN1D4, ALCAM, FADS1, TTL, PMAIP1, EGR1, SMYD3, SERAC1, LAMC1, YPEL5, PIK3CA, AGL, RHPN2, PARP12, BTG3, HK1, ZNF77, PHYH, FAM53A, SLC6A14, SCCPDH, MPST, TBC1D8, NICOL1, MORN4,
GALNT11, MAP4K5, TBL1X, TMEM44, CALM1, DYRK2, TTC39C, LGALS8, RABGAP1, OXSR1, PPP1R13B, COTL1, FANCL, AHCYL1, IFT43, STXBP4, ABL2, FAM89A, SLC25A29, MORN2

Set: KHM1B
cell line derived from haematopoietic_and_lymphoid_tissue (Cancer Cell Line Encyclopedia)
